Gene set: Collapsing Glomerulopathy
Species: Homo sapiens
Database: Harmonizome dataset DisGeNET Gene-Disease Associations
Link: https://www.disgenet.org/browser/0/1/0/C2749515
Set type: disease
Association: gene-disease associations curated from genetic association studies
Measurement: genetic association by data aggregation from genome-wide association and other genetic association studies

Genes (10):
- ACTN4 (actinin alpha 4)
- APOL1 (apolipoprotein L1)
- MYH9 (myosin heavy chain 9)
- PDSS2 (decaprenyl diphosphate synthase subunit 2)
- PPARG (peroxisome proliferator activated receptor gamma)
- PPARGC1A (PPARG coactivator 1 alpha)
- TAGLN (transgelin)
- TERT (telomerase reverse transcriptase)
- TNFRSF1B (TNF receptor superfamily member 1B)
- WDR73 (WD repeat domain 73)
